Compound: TICLOPIDINE HYDROCHLORIDE
Species: Homo sapiens
Database: DSigDB
Evidence: approved drug, PubChem bioassay activity

Targets (4):
- MCL1 (MCL1 apoptosis regulator, BCL2 family member)
- ARRB1 (arrestin beta 1)
- P2RY12 (purinergic receptor P2Y12)
- MAP3K3 (mitogen-activated protein kinase kinase kinase 3)
